Organism: Rattus norvegicus
Source: Gene Ontology annotations
Aspect: molecular function
Evidence codes: IBA biological aspect of ancestor; IEA electronic annotation; ISO sequence orthology; ISS sequence or structural similarity

Genes annotated directly (4):
- Cpa5 (carboxypeptidase A5): enables, IEA
- Cpm (carboxypeptidase M): enables, IEA
- Matcap1 (microtubule associated tyrosine carboxypeptidase 1): enables, ISS; IEA; ISO
- Naalad2 (N-acetylated alpha-linked acidic dipeptidase 2): enables, IEA

Genes annotated directly: enables, IEA; ISS; IBA; ISO (5):
- Cpd (carboxypeptidase D)
- Agbl5 (AGBL carboxypeptidase 5)
- Cpa1 (carboxypeptidase A1)
- Cpb1 (carboxypeptidase B1)
- Cpa2 (carboxypeptidase A2)

Genes annotated directly: enables, IEA; ISO (6):
- Agbl4 (AGBL carboxypeptidase 4)
- Agtpbp1 (ATP/GTP binding carboxypeptidase 1)
- Folh1 (folate hydrolase 1)
- Mme (membrane metallo-endopeptidase)
- Prcp (prolylcarboxypeptidase)
- Vash1 (vasohibin 1)

Genes annotated directly: enables, IEA; IBA; ISO (6):
Agbl1 Agbl3 Agbl2 Cpa4 Cpa3 Cpe

Genes annotated directly: enables, IEA; IBA (4):
Cpz Cpb2 Cpn1 Cpa6

Genes annotated directly: enables, ISO (4):
Ace2 Prep Vash2 Ace

Shown not to apply (1):
- Aebp1 (AE binding protein 1): enables, IBA

GO term: metallocarboxypeptidase activity
Catalysis of the hydrolysis of a single C-terminal amino acid residue from a polypeptide chain by a mechanism in which water acts as a nucleophile, one or two metal ions hold the water molecule in place, and charged amino acid side chains are ligands for the metal ions.
Identifier: GO:0004181
Parent terms: is a carboxypeptidase activity; is a metalloexopeptidase activity
Child terms with annotated genes: tubulin-tyrosine carboxypeptidase activity (3)
